# lipid transport

Organism: Mus musculus
Source: Gene Ontology annotations
Aspect: biological process
Further genes annotated only to more specific terms: 301
Evidence codes: IBA biological aspect of ancestor; IDA direct assay; IEA electronic annotation; IMP mutant phenotype; ISO sequence orthology; ISS sequence or structural similarity

The directed movement of lipids into, out of or within a cell, or between cells, by means of some agent such as a transporter or pore. Lipids are compounds soluble in an organic solvent but not, or sparingly, in an aqueous solvent.

Genes annotated directly (18):
- Gpihbp1 (GPI-anchored HDL-binding protein 1): acts upstream of or within, IDA PMID:12496272
- Gm2a (GM2 ganglioside activator protein): involved in, IBA; ISO
- Mfsd2b (MFSD2 lysolipid transporter B, sphingolipid): involved in, IMP PMID:29045386; IDA PMID:29563527; IDA PMID:33334894; IBA; 1 more
- Apoa2 (apolipoprotein A-II): acts upstream of or within, IMP PMID:14729860 | involved in, IEA
- Soat2 (sterol O-acyltransferase 2): acts upstream of positive effect, ISO
- Abca4 (ATP-binding cassette, sub-family A member 4): involved in, IEA; IBA
- Lrp10 (low-density lipoprotein receptor-related protein 10): acts upstream of or within, IDA PMID:11123907
- Bltp1 (bridge-like lipid transfer protein family member 1): acts upstream of or within, IMP PMID:36357390
- Fabp1 (fatty acid binding protein 1, liver): involved in, IMP PMID:12670956
- Plekha8 (pleckstrin homology domain containing A8): involved in, ISS; IEA
- Abcd3 (ATP-binding cassette, sub-family D member 3): involved in, IMP PMID:25168382
- Nme4 (NME/NM23 nucleoside diphosphate kinase 4): involved in, ISO
- Dgat1 (diacylglycerol O-acyltransferase 1): acts upstream of positive effect, ISO
- Spns2 (SPNS lysolipid transporter 2, sphingosine-1-phosphate): involved in, IBA; IEA; ISO
- Abca12 (ATP-binding cassette, sub-family A member 12): involved in, IBA; IEA; ISO
- Osbp (oxysterol binding protein): involved in, ISO
- Scarb1 (scavenger receptor class B, member 1): involved in, ISO; IEA
- Spart (spartin): involved in, ISS; ISO

Genes annotated directly: involved in, IEA; ISO (6):
- Apoa4 (apolipoprotein A-IV)
- Apoa5 (apolipoprotein A-V)
- Apoc3 (apolipoprotein C-III)
- Apoe (apolipoprotein E)
- Mttp (microsomal triglyceride transfer protein)
- Pltp (phospholipid transfer protein)

Genes annotated directly: involved in, IEA (27):
Apol7c, Spns1, Apobr, Esyt3, Apod, Apol10a, Apol11a, Abcb4, Apoa1, Esyt1, Apob, Apoc2, Apol7e, Apol10b, Abcb1a, Cd36, Apol7b, Apol6, Apol9a, Abcb1b, Esyt2, Apol9b, Slco2a1, Apol8, Apol7a,
Apol11b, Apold1

Genes annotated directly: involved in, IBA (12):
Abca13 Abca14 Abca15 Abca16 Abca17 Abca2 Abca3 Abca5 Abca6 Abca8a Abca8b Abca9

Identifier: GO:0006869
Parent terms: is a transport; part of lipid localization
Child terms with annotated genes: lipid transport involved in lipid storage (2); bile acid and bile salt transport (31); fatty acid transport (102); phospholipid transport (114); sterol transport (84); lipopolysaccharide transport (2); intracellular lipid transport (46); acylglycerol transport (4); lipid translocation (72); ceramide transport (16); glycolipid transport (7); isoprenoid transport (4); intermembrane lipid transfer (48); lipid export from cell (14); lipid import into cell (17); lipid hydroperoxide transport (2); lipid transport across blood-brain barrier (5)
